primary coenzyme Q10 deficiency 7
Danio rerio, Alliance of Genome Resources disease annotations

A primary coenzyme Q10 deficiency that has material basis in an autosomal recessive mutation of the COQ4 gene on chromosome 9q34.11.

Identifier: DOID:0070244
Synonyms: COQ10D7; COQ4-related neonatal encephalomyopathy; neonatal encephalomyopathy-cardiomyopathy-respiratory distress syndrome
Parent terms: is a coenzyme Q10 deficiency disease
Evidence codes: IEA electronic annotation

Associated genes (1):
- coq4 (coenzyme Q4 homolog (S. cerevisiae)): implicated via orthology, IEA based on COQ4 (Hsa)
